Set: Abnormal Uterus Physiology MP:0009671
Species: Mus musculus
Database: Enrichr library MGI Mammalian Phenotype Level 4 2024
Set type: genes associated with a phenotype
Resource: http://www.informatics.jax.org/

Genes (9):
- Cav1 (caveolin 1, caveolae protein)
- Acsl4 (acyl-CoA synthetase long-chain family member 4)
- Nr4a1 (nuclear receptor subfamily 4, group A, member 1)
- Nr1h2 (nuclear receptor subfamily 1, group H, member 2)
- Aqp4 (aquaporin 4)
- Antxr2 (anthrax toxin receptor 2)
- Esr1 (estrogen receptor 1 (alpha))
- Hcar1 (hydrocarboxylic acid receptor 1)
- Pgr (progesterone receptor)
